Organism: Caenorhabditis elegans
Source: WormEnrichr library GO Biological Process GeneRIF
Set type: genes linked to the term through PubMed papers that mention both

Genes (19):
- acox-1.1 (Acyl-coenzyme A oxidase acox-1.1)
- acox-1.2 (Acyl-coenzyme A oxidase acox-1.2)
- arl-13 (ADP-ribosylation factor-like protein 13B)
- arl-3 (ADP-ribosylation factor-like protein 3)
- dlk-1 (Mitogen-activated protein kinase kinase kinase dlk-1)
- egl-4 (cGMP-dependent protein kinase;cGMP-dependent protein kinase egl-4)
- gcy-8 (Receptor-type guanylate cyclase gcy-8)
- glb-5 (Globin domain-containing protein)
- gpa-3 (Guanine nucleotide-binding protein alpha-3 subunit)
- hif-1 (Hypoxia-inducible factor 1;PAS domain-containing protein)
- kcc-3 (Amino acid permease;Potassium/chloride cotransporter 3)
- laf-1 (ATP-dependent RNA helicase laf-1)
- mei-1 (Meiotic spindle formation protein mei-1)
- odr-1 (guanylate cyclase)
- pab-1 (Polyadenylate-binding protein)
- pab-2 (Polyadenylate-binding protein)
- tax-4 (Cyclic nucleotide-gated channel)
- umps-1 (Orotidine 5'-phosphate decarboxylase)
- unc-119 (Protein unc-119)

Gene list: purine ribonucleotide metabolic process (GO:0009150)
